Organism: Macaca mulatta
Source: Gene Ontology annotations
Aspect: molecular function
Evidence codes: IEA electronic annotation

Genes annotated directly (1):
- BEST2 (bestrophin 2): enables, IEA

Further genes annotated to more specific terms (25):
- BNIP1 (BCL2 interacting protein 1)
- CFTR (CF transmembrane conductance regulator)
- CNGA1 (cyclic nucleotide gated channel subunit alpha 1)
- CNGA2 (cyclic nucleotide gated channel subunit alpha 2)
- CNGA3 (cyclic nucleotide gated channel subunit alpha 3)
- CNGA4 (cyclic nucleotide gated channel subunit alpha 4)
- CNGB3 (cyclic nucleotide gated channel subunit beta 3)
- HCN1 (hyperpolarization activated cyclic nucleotide gated potassium channel 1)
- HCN2 (hyperpolarization activated cyclic nucleotide gated potassium and sodium channel 2)
- HCN4 (hyperpolarization activated cyclic nucleotide gated potassium channel 4)
- ITPR1 (inositol 1,4,5-trisphosphate receptor type 1)
- ITPR2 (inositol 1,4,5-trisphosphate receptor type 2)
- ITPR3 (inositol 1,4,5-trisphosphate receptor type 3)
- MCOLN1 (mucolipin TRP cation channel 1)
- MCOLN2 (mucolipin TRP cation channel 2)
- MCOLN3 (mucolipin TRP cation channel 3)
- PKD2 (polycystin 2, transient receptor potential cation channel)
- RYR1 (ryanodine receptor 1)
- RYR2 (ryanodine receptor 2)
- RYR3 (ryanodine receptor 3)
- TPCN1 (two pore segment channel 1)
- TPCN2 (two pore segment channel 2)
- TRPA1 (transient receptor potential cation channel subfamily A member 1)
- TRPM2 (transient receptor potential cation channel subfamily M member 2)
- ZNF319 (zinc finger protein 319)

GO term: intracellularly ligand-gated monoatomic ion channel activity
Enables the transmembrane transfer of an ion by a channel that opens when a specific intracellular ligand has been bound by the channel complex or one of its constituent parts.
Identifier: GO:0005217
Synonyms: intracellular ligand-gated monoatomic ion channel activity
Parent terms: is a ligand-gated monoatomic ion channel activity
Child terms with annotated genes: intracellularly cyclic nucleotide-activated monoatomic cation channel activity (9); intracellularly gated calcium channel activity (15); intracellularly phosphatidylinositol-3,5-bisphosphate-gated monatomic cation channel activity (3); intracellularly ATP-gated ion channel activity (1)
